Transcription factor: HES6 (hes family bHLH transcription factor 6)
Species: Homo sapiens
Database: ChEA3, GTEx co-expression library
Content: the 300 genes whose expression follows the factor's most closely across GTEx samples

Co-expressed genes (300):
COL9A2, PCSK1N, C1orf122, FBXO2, TMEM179, DSCAM, ZFR2, MAP6, ATAT1, SCG5, NICOL1, PHACTR3, CHD5, ZSCAN1, TNK2, NALF1, SLC4A8, JAKMIP3, PODXL2, NACAD, IFT27, GDF1, CDIP1, C18orf32, LINC01574,
HTATSF1, DSCAML1, PARD6A, LAGE3, ZNF428, KIF1A, MSI1, CHST8, PHF21B, ASPHD1, RUNDC3A, APLP1, ROGDI, P4HTM, GNAZ, ANTKMT, ASIC4, EVI5L, RIMBP2, SPATA2, LINC00237, NAT14, TTBK1, CELF3, BRD3OS,
ATP13A2, SCG3, PLEKHB1, FAM181B, LINC01102, UNC79, CRMP1, IQCE, FBXL15, KNDC1, FAM222A, BEX1, MIAT, PTN, KCNH8, RNF157, ERI3, UBE2M, TCEAL2, COL20A1, TXNL4A, MANEAL, AIFM3, OLIG1, RPS6KL1,
NKX2-2, HSD11B1L, RAB11FIP4, NUDT14, SOX3, TBCB, TCEAL6, CDH20, HDAC11, LRRC4B, DLL3, FAM169A, LINC01103, KSR2, GPR19, OLIG2, HAGHL, CPEB1-AS1, TMEM151A, PHYHIPL, ADAP1, TCEAL5, PAAF1, ASCL1, DNAJB2,
ADORA1, RHBDD2, CPEB1, BRSK1, PAXBP1-AS1, BAALC, BAALC-AS2, SEZ6L2, METRN, FSD1L, COPS9, DGKZ, MAPRE3, GNAO1, C12orf76, COL11A2, CPT1C, CTNND2, TMEM229A, GET1, DOHH, MPP2, JAKMIP2, TMIE, B3GAT1,
BAIAP3, PTPRN, PEX5L, PRR36, ZBTB8B, PACS2, RNF220, CRB1, CASTOR3P, CTNNA2, RNFT2, YWHAE, ABHD8, FAM219A, DZIP3, TMEM198, PCYT1B, CACNG7, ATP6V0E2-AS1, BRF1, HDDC2, HMX1, ZNF667, CLIP2, MEGF10,
MMD2, MTSS2, NYAP1, KLHL32, LYPD1, ZNF667-AS1, KCNH3, BSCL2, BEX2, MED29, NGRN, SCD5, NOL4, TTYH1, KCNJ10, LANCL2, AGAP1, GPRC5B, ATP6V0A1, PTPRN2, RAB39B, WSCD1, STX1A, LINC01114, COA5,
POU3F3, SHTN1, SYT5, TRIM41, ITM2C, CDK5R2, KBTBD11, RTBDN, ITPK1, FEZ1, GDAP1, ADCY2, CENPV, PCDH9, NPAS3, PRRT3, TFPT, BCAN, FXYD7, FAM107A, MTURN, ASRGL1, SH3GL3, PPP1R3F, MT3,
GPR61, REEP2, APC2, NIM1K, FBLL1, LINC02123, NLGN3, IGSF1, ATG13, AMER2, TSR2, FAM47E, NEURL1, NANOS3, TERF2IP, WSB2, SSBP4, ZNF853, GAREM2, ENKUR, GPM6B, TUSC2, ENOPH1, CCDC106, FAM171B,
TCEAL7, PAQR8, SERP2, MCF2L2, CERCAM, OMG, SNPH, TRIM2, CSPG5, ATP6V0E2, TMA7, TTC3, SIRT2, BRINP2, LINC01630, MAP3K10, RASL10A, POU3F2, SERGEF, TNR, NNAT, SLC22A17, LHX3, CRB2, TMEM109,
PANTR1, ATXN3, SLC7A14, VXN, MORN4, PAQR6, ATCAY, CMC2, KIF6, SEPTIN4, PIN1, COBL, FZD9, GPR37L1, BEX5, ENHO, POLR2F, ARNT, MAPK10, ZCCHC17, RLBP1, PPP2R2B, AMZ2P1, SEC61A2, SMOX,
PLD3, MRFAP1, DUSP8, DCLK2, SFXN5, STOX1, ABCB9, PNMA3, KIF5C, PFDN2, PTOV1, ARHGAP33, DISP3, HEPACAM, GDI1, NSMF, STAT6, C19orf25, FAM168A, MON1A, IL17D, TPPP, ADGRB1, SCN3B, BCAS1
